Organism: Homo sapiens
Source: Harmonizome dataset GO Biological Process Annotations 2025
Set type: biological process
Association: gene-biological process associations from curated gene annotations
Measurement: association by literature curation

Genes (42):
- RPS3 (ribosomal protein S3)
- H1-4 (H1.4 linker histone, cluster member)
- SLFN11 (schlafen family member 11)
- S100A11 (S100 calcium binding protein A11)
- H1-1 (H1.1 linker histone, cluster member)
- CDC6 (cell division cycle 6)
- BLM (BLM RecQ like helicase)
- PDS5A (PDS5 cohesin associated factor A)
- ERCC1 (ERCC excision repair 1, endonuclease non-catalytic subunit)
- H1-2 (H1.2 linker histone, cluster member)
- SRC (SRC proto-oncogene, non-receptor tyrosine kinase)
- ADIPOQ (adiponectin, C1Q and collagen domain containing)
- H1-3 (H1.3 linker histone, cluster member)
- TERF1 (telomeric repeat binding factor 1)
- TERF2IP (TERF2 interacting protein)
- H1-6 (H1.6 linker histone, cluster member)
- NIBAN2 (niban apoptosis regulator 2)
- WAPL (WAPL cohesin release factor)
- TSPYL2 (TSPY like 2)
- DFFA (DNA fragmentation factor subunit alpha)
- MSH3 (mutS homolog 3)
- ANKRD1 (ankyrin repeat domain 1)
- ERCC4 (ERCC excision repair 4, endonuclease catalytic subunit)
- GMNN (geminin DNA replication inhibitor)
- MSH6 (mutS homolog 6)
- DACH1 (dachshund family transcription factor 1)
- H1-8 (H1.8 linker histone)
- H1-0 (H1.0 linker histone)
- ENPP7 (ectonucleotide pyrophosphatase/phosphodiesterase 7)
- SERPINA2 (serpin family A member 2 (gene/pseudogene))
- GDF2 (growth differentiation factor 2)
- GTPBP4 (GTP binding protein 4)
- RAD17 (RAD17 checkpoint clamp loader component)
- H1-10 (H1.10 linker histone)
- SUB1 (SUB1 regulator of transcription)
- TERF2 (telomeric repeat binding factor 2)
- H1-5 (H1.5 linker histone, cluster member)
- H1-7 (H1.7 linker histone)
- CDPF1 (cysteine rich DPF motif domain containing 1)
- RTEL1 (regulator of telomere elongation helicase 1)
- MSH2 (mutS homolog 2)
- XRCC5 (X-ray repair cross complementing 5)

Gene list: negative regulation of DNA metabolic process
Any process that stops, prevents, or reduces the frequency, rate or extent of the chemical reactions and pathways involving DNA. (Gene Ontology, GO_0051053)
Link: http://amigo.geneontology.org/amigo/term/GO:0051053
